Set: E2F3-IT1
Species: Homo sapiens
Database: Enrichr library lncHUB lncRNA Co-Expression
Set type: genes whose expression correlates most with the named gene across public RNA-seq samples
Resource: https://amp.pharm.mssm.edu/lnchub/

Genes (100):
- TYW5 (tRNA-yW synthesizing protein 5)
- TAS2R3 (taste 2 receptor member 3)
- HELZ (helicase with zinc finger)
- ZNF124 (zinc finger protein 124)
- ATAD2B (ATPase family AAA domain containing 2B)
- SPDYE5 (speedy/RINGO cell cycle regulator family member E5)
- SLC60A2 (solute carrier family 60 member 2)
- ANKRD36B (ankyrin repeat domain 36B)
- NPIPB5 (nuclear pore complex interacting protein family member B5)
- TMPPE (transmembrane protein with metallophosphoesterase domain)
- NPIPB9 (nuclear pore complex interacting protein family member B9)
- SPDYE8 (speedy/RINGO cell cycle regulator family member E8)
- ZNF852 (zinc finger protein 852)
- ZNF207 (zinc finger protein 207)
- INO80D (INO80 complex subunit D)
- TAS2R50 (taste 2 receptor member 50)
- SPDYE2 (speedy/RINGO cell cycle regulator family member E2)
- SHPRH (SNF2 histone linker PHD RING helicase)
- TNRC6B (trinucleotide repeat containing adaptor 6B)
- ZNF460 (zinc finger protein 460)
- SPDYE2B (speedy/RINGO cell cycle regulator family member E2B)
- C11orf65 (chromosome 11 open reading frame 65)
- SUMO4 (small ubiquitin like modifier 4)
- TAS2R13 (taste 2 receptor member 13)
- SPDYE6 (speedy/RINGO cell cycle regulator family member E6)
- TAS2R43 (taste 2 receptor member 43)
- ZNF81 (zinc finger protein 81)
- LCOR (ligand dependent nuclear receptor corepressor)
- TAS2R31 (taste 2 receptor member 31)
- ANKRD61 (ankyrin repeat domain 61)
- TAS2R19 (taste 2 receptor member 19)
- SPATA31G1 (SPATA31 subfamily G member 1)
- PIKFYVE (phosphoinositide kinase, FYVE-type zinc finger containing)
- SPDYE9 (speedy/RINGO cell cycle regulator family member E9)
- SPDYE21 (speedy/RINGO cell cycle regulator family member E21)
- CNTRL (centriolin)
- BIRC6 (baculoviral IAP repeat containing 6)
- S100Z (S100 calcium binding protein Z)
- MIS18BP1 (MIS18 binding protein 1)
- ANKRD36 (ankyrin repeat domain 36)
- VPS13B (vacuolar protein sorting 13 homolog B)
- TSSK4 (testis specific serine kinase 4)
- MPHOSPH9 (M-phase phosphoprotein 9)
- GPR52 (G protein-coupled receptor 52)
- TAS2R20 (taste 2 receptor member 20)
- VPS13C (vacuolar protein sorting 13 homolog C)
- MGA (MAX dimerization protein MGA)
- BAZ2B (bromodomain adjacent to zinc finger domain 2B)
- POU5F2 (POU domain class 5, transcription factor 2)
- TAS2R4 (taste 2 receptor member 4)
- OCLM
- GAB3 (GRB2 associated binding protein 3)
- N4BP2L2 (NEDD4 binding protein 2 like 2)
- OGT (O-linked N-acetylglucosamine (GlcNAc) transferase)
- BTBD18 (BTB domain containing 18)
- HMBOX1 (homeobox containing 1)
- NPIPB8 (nuclear pore complex interacting protein family member B8)
- TUT4 (terminal uridylyl transferase 4)
- TAS2R46 (taste 2 receptor member 46)
- S100PBP (S100P binding protein)
- CD160 (CD160 molecule)
- AGO3 (argonaute RISC catalytic component 3)
- OR13D1 (olfactory receptor family 13 subfamily D member 1)
- CCDC200 (coiled-coil domain containing 200)
- FAM186B (family with sequence similarity 186 member B)
- ZNF66 (zinc finger protein 66)
- ZNF782 (zinc finger protein 782)
- ANKAR (ankyrin and armadillo repeat containing)
- EBLN2 (endogenous Bornavirus like nucleoprotein 2)
- MYCBP2 (MYC binding protein 2)
- KMT2C (lysine methyltransferase 2C)
- GCNT7 (glucosaminyl (N-acetyl) transferase family member 7)
- SPDYE1 (speedy/RINGO cell cycle regulator family member E1)
- NUTM2G (NUT family member 2G)
- SMG1 (SMG1 nonsense mediated mRNA decay associated PI3K related kinase)
- ARID1B (AT-rich interaction domain 1B)
- GPR174 (G protein-coupled receptor 174)
- ANKRD44 (ankyrin repeat domain 44)
- HELB (DNA helicase B)
- TAS2R30 (taste 2 receptor member 30)
- ITGA4 (integrin subunit alpha 4)
- RC3H1 (ring finger and CCCH-type domains 1)
- SPN (sialophorin)
- ARL17A (ARF like GTPase 17A)
- PHIP (PHIP subunit of CUL4-Ring ligase complex)
- C6orf163 (chromosome 6 open reading frame 163)
- PROX2 (prospero homeobox 2)
- SPDYE16 (speedy/RINGO cell cycle regulator family member E16)
- TET2 (tet methylcytosine dioxygenase 2)
- NPIPB6 (nuclear pore complex interacting protein family member B6)
- LRRC37A (leucine rich repeat containing 37A)
- ZNF141 (zinc finger protein 141)
- MDM4 (MDM4 regulator of p53)
- ZNF808 (zinc finger protein 808)
- ARL17B (ARF like GTPase 17B)
- NKTR (natural killer cell triggering receptor)
- SLFNL1 (schlafen like 1)
- KMT2A (lysine methyltransferase 2A)
- ZNF451 (zinc finger protein 451)
- ATAD5 (ATPase family AAA domain containing 5)
